Organism: Sus scrofa
Source: Gene Ontology annotations
Aspect: biological process
Evidence codes: IEA electronic annotation

Genes annotated directly (2):
- APP (amyloid beta precursor protein): involved in, IEA
- PSEN1 (presenilin 1): involved in, IEA

GO term: astrocyte activation involved in immune response
A change in the morphology or behavior of an astrocyte resulting from exposure to an activating factor such as a cellular or soluble ligand, leading to the initiation or perpetuation of an immune response.
Identifier: GO:0002265
Parent terms: is a cell activation involved in immune response; is a astrocyte activation
